Transcription factor: ZSCAN9 (zinc finger and SCAN domain containing 9)
Species: Homo sapiens
Database: ChEA3 tissue library, other lower GI
Content: genes co-expressed with the factor in samples of this tissue

Co-expressed genes (300):
ANAPC10, MRPL50, AASDH, POLR2K, C18ORF21, ZNF271P, TEFM, GEMIN2, ZBED11, ZNF22, RBIS, PARP2, ZC3H15, SMNDC1, UQCC6, SSBP1, THOC7, UQCRB, DDX50, CEP15, COA5, TMBIM4, PIGF, RPF2, MRFAP1L1,
C1orf52, MRPS28, GTF2H5, C1orf54, GIN1, HPF1, GTF2A2, NTPCR, WASHC3, ZC2HC1A, CMC2, ANKRD13C-DT, SUB1, ZNHIT3, TIMM8A, SUMO2, CFAP36, GPATCH11, SNRPE, LSM5, MRPL19, YAE1, SDHAF3, C8orf76, TDG,
HIKESHI, SAAL1, SKIC8, TMEM14A, LSM8, CCNB1IP1, TMEM60, EEF1E1, PMS2P7, NGDN, HDDC2, DNAJC19, CHURC1, SEC61G, HVCN1, MTIF3, ATG12, RWDD1, TPRKB, YAF2, C9orf85, PSMA3, SERF1B, ARMCX5, MAGOH,
MRPS22, TMEM126A, ZNF547, MSL3, TMEM126B, FKBP3, SLC25A26, DUSP12, MRPL47, TIMM9, MRPS23, MRPS14, DPH5, HSBP1, SF3B6, LSM3, KGD4, DCUN1D5, DDX18, CGRRF1, SPAG16, EAPP, LYRM4, STMP1, ING4,
ELOC, FKBP7, GEMIN8, MEAF6, HDAC8, EXTL2, ELP4, RMND1, COIL, PTRHD1, ZNF830, LDB2, COMMD3-BMI1, EEF1AKMT1, RPL22, TAF11, LSM6, KLF2P2, SSR3, SMIM30, DNAJC12, C12orf76, PAGE4, FAM204A, NAA20,
ADPRM, CKLF, IFT46, RP11-977G19.10, ZCCHC9, ITGB3BP, SYTL4, SMIM20, PIGP, ZNF232, BCCIP, MSANTD4, ASCC1, TM2D1, ZNG1F, FIP1L1, IFTAP, PUS3, DNAJA2, TATDN1, RPL23AP82, POP4, CHCHD1, LPAR6, MRPL40,
POMP, MAGOHB, RP4-613B23.5, AC009133.22, TCEAL7, TMSB15A, PSMA1, TRMT10C, RPL35A, MRPL22, SNRPA1, KRT10-AS1, NIFK, NDUFS4, CYB5R2, NUDT5, PRR4, VMA22, BBS7, TRIAP1, ACOT13, KIAA1143, RBM4, ARMCX6, SRPRB,
MRPL1, CTC-359D24.3, DGUOK, C14orf119, COA6, DYRK4, STX8, CKS2, TGS1, CHCHD4, RBMX, POLR2G, HSD17B7P2, TLE4, EIF2B3, ALKBH2, UBE2T, CFAP68, ENY2, ALG5, MRPL32, NDUFAF2, PWP1, IFI27L1, C18orf32,
SARNP, FMC1, RTL8B, MRPL30, TIGD6, IFT88, COPS3, NFU1, MKKS, DPM1, RHBDL2, EXOSC7, MIX23, BEX4, DARS1, PPHLN1, RPP40, MRPS18C, YBEY, THYN1, CRYBB2P1, ZCRB1, PDCL3, IER3IP1, NCBP2,
TCEAL8, EMC4, NDUFB6, TMSB4XP4, POP5, SNRPG, GTPBP8, IMMP1L, PTRH2, TBP, TIMM22, BORCS7, CTC-487M23.8, CDC40, SRBD1, TCEAL9, ARL13B, ABITRAM, CCDC59, FSAF1, TTC1, PIGC, METTL5, SDAD1, CAMLG,
IFT81, CEBPZ, RBMX2, RPGRIP1L, TMEM218, PPIH, CEP63, REEP5, SLFN12, RPA3, IFT52, MTRES1, CDK5RAP1, SMIM8, NDUFA12, IQCK, DMAC1, TCEAL5, TOMM5, THAP1, PCDHB16, SUPT4H1, ARL10, RPL39L, LSM2,
BOLA1, NDUFA8, RBM48, MRPS6, TTC9C, ATOX1, SKA2, CMC1, EXOSC3, MRPL33, TMEM11, LENG1, SDF2, SSB, FAM185A, RANGRF, FUNDC1, RP11-1021N1.1, MRPL2, SPIN2B, MRPL48, MBD4, COPS5, TRMT10B, ZMAT5
